Gene list: mucopolysaccharidosis vi
Species: Homo sapiens
Database: Harmonizome dataset DISEASES Text-mining Gene-Disease Association Evidence Scores
Description: A mucopolysaccharidosis characterized by a deficiency of the lysosomal enzyme N-acetylgalactosamine 4-sulfatase. (Human Disease Ontology, DOID_12800)
Set type: disease
Association: gene-disease associations from automated text-mining of biomedical literature
Measurement: association by text-mining

Genes (30):
- ARSB (arylsulfatase B)
- ARSH (arylsulfatase family member H)
- IDS (iduronate 2-sulfatase)
- GALNS (galactosamine (N-acetyl)-6-sulfatase)
- ARSD (arylsulfatase D)
- ARSA (arylsulfatase A)
- ARSL (arylsulfatase L)
- SEMA6A (semaphorin 6A)
- ASB2 (ankyrin repeat and SOCS box containing 2)
- GAA (alpha glucosidase)
- IDUA (alpha-L-iduronidase)
- LIG3 (DNA ligase 3)
- PXT1 (peroxisomal testis enriched protein 1)
- NAGLU (N-acetyl-alpha-glucosaminidase)
- AGA (aspartylglucosaminidase)
- UBR5 (ubiquitin protein ligase E3 component n-recognin 5)
- M6PR (mannose-6-phosphate receptor, cation dependent)
- ESD (esterase D)
- MCOLN1 (mucolipin TRP cation channel 1)
- MGAT5 (alpha-1,6-mannosylglycoprotein 6-beta-N-acetylglucosaminyltransferase)
- GUSB (glucuronidase beta)
- GBA1 (glucosylceramidase beta 1)
- ACO2 (aconitase 2)
- CHIT1 (chitinase 1)
- STS (steroid sulfatase)
- HEXB (hexosaminidase subunit beta)
- SDC1 (syndecan 1)
- DCN (decorin)
- GLA (galactosidase alpha)
- HEXA (hexosaminidase subunit alpha)
